# mmu-let-7i-5p (part 2 of 2)

Organism: Mus musculus
Source: DIANA-TarBase v9

Targets supported by HITS-CLIP, continued:
Xiap, Zfyve27, Utp14b, Stard8, Tfdp2, Cyp4b1, Flt4, Ndufb5, Eml5, Bhlhe40, Kif21a, Zdhhc18, Ercc2, Rbm7, Lingo1, Cd83, Tapt1, Rasal2, Fbxl20, Ccl1, Lysmd4, Gpr171, Tars1, Dcp2, Sema4b,
Ebag9, Elmo2, Rnf31, Xpo4, Hdlbp, Ift56, Cyp4f13, Dhx38, Masp2, Ube2h, Kctd12b, Trak1, Wdfy4, Papss2, E2f4, Tmx4, Rnf38, Usp49, Pcdhac2, Sumf2, Wdr76, Slc10a3, Slf1, Slc40a1, Kank2,
Nsfl1c, Acot13, Asgr2, Hsh2d, Plxna4, Syt11, Stard9, Kremen2, Nipsnap3b, Ndst1, Ccl2, Traf6, Fbp1, Wnt9a, Senp6, Fbxl12, Rnf4, Gabra6, Ap2a2, Nucleolin, Klf8, Fbrsl1, Fundc1, Rab3gap2, Tbk1,
Mrpl46, Rnf6, Zbtb41, Slc25a12, Igfbp5, Cdkn2c, Cfhr1, Psmd1, Eif6, Otud1, Xpot, Ankhd1, Snap91, Gzmb, H2bc3, Agt, Gale, Arel1, Zcchc9, Sema4f, Ice1, Mtmr3, Mob3a, Kcnk9, 1110059G10Rik,
Oit3, Ino80c, Ptpn22, Abca6, Rassf4, Osbp, Polb, Plxna2, Stard3nl, Zfp687, Tnfaip3, Noct, Efcab14, Naa25, Mst1, Ndufa10, Fbxo8, Psmb5, Degs1, Spag7, Cep85, Meaf6, Hdac5, Entpd7, Adck1,
Tpp1, Acnat2, Siae, Stxbp5l, Fam168b, Hid1, Itih1, Nemp2, Pros1, Anapc1, Slc41a1, Rrp36, Slc25a18, Dbf4, Eftud2, Wars1, Serpind1, Hagh, Gas7, Zfand3, Septin6, Nsd1, Rasa2, Cdc42se1, Zfp180,
Hacd3, Slc2a6, Eml3, Cacna1a, Tcof1, Postn, Tlr12, Gsta3, Pemt, Yeats4, Iqgap1, Tpx2, Kif5c, Naa15, Ccnh, Slc7a2, Cmip, Dazap2, Hjurp, Nrm, Npepl1, C6, Smad4, Daam1, Pop4,
Cyb5r3, Kif3b, Tfb1m, Pygm, Top2a, Tef, Trappc13, Vkorc1, Rad21, Kremen1, Strn, Eif3l, Chmp4b, Kyat3, Aacs, Coq9, Klf13, Riox1, Aebp2, Unc5b, Abca7, Nnt, Golga7, Tnks, Kntc1,
Wbp1l, Hsd3b3, Rictor, Lrrc8a, Kpnb1, Rraga, Bcor, Gne, Aadac, Slc16a1, 2010003K11Rik, Wdfy3, Get1, Thoc5, Sptan1, Copb2, Tut7, Reps2, Tbp, Rnf150, Btg1, Zbtb22, Zdhhc3, Smc6, Oxsm,
Taf4, Rpl32, Tmem87a, Kcnb2, Gcdh, C4b, Nup58, Pitpnm2, Raly, Mettl3, Hps1, B4galt3, Akap10, Ccnjl, Fanca, Cptp, Phyh, Fubp1, Zfc3h1, Wrnip1, Ficd, Eif3a, Syngr1, Hcfc2, H2bc18,
Ndufb10, Gramd1c, Ntm, Izumo1r, Ndn, Tob1, Unkl, Pml, Adra2a, Col6a3, Srprb, Marf1, Rab11fip2, Tube1, Mrps5, Zfp820, Asf1a, Nfya, Zkscan7, AC115631.1, Gcsh, Polr2f, Mbd2, Prpf31, Fam20b,
Sema3f, Parp6, Rab27a, Aftph, Slc30a4, Tnfrsf9, Itgb1, Cul1, Immt, Camk1d, Bmp4, Gpatch8, Nipsnap1, Arsb, Phrf1, Hsd17b7, Bmal1, Dnaja1, Zfp207, Naa50, Sh3pxd2a, Sar1b, Odc1, Sirt1, Fign,
Astn2, Hip1r, Crebbp, Rtp3, Ctsa, Pdpk1, Ppan, Jup, Fasn, Ddx42, Arcn1, Agpat5, Capn7, Lrrc1, Fez1, Yes1, Tinf2, Sfswap, Gen1, Synj2bp, Sertad3, Suv39h2, Tmsb4x, S100a13, Utp18,
Slc16a7, Hectd1, Repin1, Cnpy2, Ric1, Tbc1d20, Park7, Mtarc2, Abcc6, Maz, Mau2, Ate1, Ap3m1, Aff1, Lrrc41, Gtf2i, Gla, Fabp1, Zfp697, Uhrf1, Tmem87b, Dennd10, Ube2q1, Caprin1, Gabpa,
Actb, Pon1, Tspoap1, Parvb, Lgr4, Sp3, Ralgapa2, Clptm1l, Tcf25, Acp2, Aga, Fli1, Txnrd1, Angptl2, Klhl2, Lrrc8d, Jcad, Stk11ip, Adcy7, Lrch3, Slc30a5, Prox1, Pnpla7, Dmwd, Eng,
Nectin3, Map3k3, Tpp2, Fubp3, Arhgef15, Exosc2, Mettl25b, Cc2d1b, Neurl4, Taok2, Tfam, Tab3, Micu3, Asns, Ptk2b, Ppp3r1, Ncln, Pik3ip1, Ddx10, Abcb11, Sh3gl3, Tanc1, Als2, Dusp4, Fh1,
Dennd1b, Aptx, Gm49380, Rarres2, Arap3, Gabpb1, Hsdl1, St3gal1, AB124611, Ssr3, Lama1, Lrrc7, Rhog, Cat, Ptpn21, St18, Tmem223, Rnf138, Syt2, Snd1, Nmt2, Pgs1, Rac2, Fam193a, Pip4k2b,
Foxn3, Pcgf6, Gcnt2, Hnf4a, Cdc14b, Tnfsf12, Ctdspl, Slc25a39, Pcm1, Cpe, 1110059E24Rik, Mcm5, Faah, Atp11a, Csnk1d, Pdcd4, R3hdm4, Slf2, Dgkh, Msn, Ralgds, Eif4ebp1, Ercc3, Rtf2, Cbln1,
Rc3h1, Plagl2, Scaper, Prkd3, Pdia6, Arhgap39, Kcnj10, Nfib, Zfp746, Glud1, Adam9, Fah, Crot, Sall1, Cpped1, Tmem135, Hhex, Polr3g, Ak3, Uty, Rai1, Zfp646, Akirin2, Ndufa9, Dtl,
Aatf, Arhgap5, Rpa1, Sh3bgrl3, Snx13, Wdr5, Kcnj2, Eif2ak1, Rab22a, Tfdp1, Ikbke, Iigp1c, Plppr4, Tfe3, Pex16, Diaph1, Txndc12, Tmem123, Ociad1, Fam81a, Asph, Abi3, Per2, Dnajc16, Ankrd11,
Spindoc, Inpp5k, Tsr1, Mki67, Ahcyl1, Ccar2, Dmxl1, Acox1, Trim6, Colgalt1, Gldc, Ces2a, G6pdx, Tgs1, Foxp1, Slc31a1, Znrf2, Sdhc, Zmat5, Zhx1, 2510009E07Rik, Tm2d2, Tmem127, Glyr1, Vezf1,
Ddb1, Glce, Lrrc58, Mrc1, Zfp414, Echdc1, Ftcd, Ldb2, Itpr2, Tex10, Cpne2, Kmt2e, Kcnk3, Abhd17b, Lynx1, Tyw1, Fntb, Lin7c, Hk1, Plk2, Amer1, Hsp90b1, Cdc42ep5, Ttc19, Cfl2,
Rest, Pdzd11, Map2k6, Gmip, Atp6v0d1, Nras, Rtca, Otub1, Ints1, Cobll1, Ndst2, Lrig3, Mup17, Pla2g6, Kpna3, Ppp6r1, Slc35d1, Slc35b4, Desi2, Usp25, Nadk, Acadl, Ppp1r18, Lmnb1, Kdm3a,
Rmdn2, Tkt, Gle1, Atp6v1h, Slco4a1, Gpr17, Tpgs2, Esyt1, Pif1, Tcerg1, Gpbp1, Slc38a6, Cnot1, Tbc1d2b, Zfp748, Zc3hav1, Itm2a, Rnf216, Mup3, Zkscan14, Retreg3, Fmo5, Eif1ax, Samd8, Obi1,
Litaf, Slc6a1, Eva1a, Trappc3, Rpl22, Col27a1, Tob2, Thap2, Ctr9, Nfatc1, Gtf2a1, Lrp10, Dhx32, Specc1l, Mterf4, Cpeb2, Dpm3, Sdhb, Hsbp1, Nedd4l, Zfp622, Mef2d, 4930453N24Rik, Tmem132a, Mfn1,
Cul7, Jpt1, Pms2, Dkc1, Dvl3, Srek1, Slc16a12, Ccdc47, Adprs, Ncor2, Secisbp2l, Sdf2l1, Capzb, Ccndbp1, Rbp4, Epc1, Spred1, AI593442, Mctp1, Ibtk, Kdm4c, Bloc1s6, Elk4, Pkp4, Sipa1l1,
Iars1, Slain1, Pop1, Ipo5, Hccs, Tent4b, Ndufaf1, Psap, Rassf5, Tgoln1, Cenpq, Psmc6, Pabpc4l, Cpt2, 2310022A10Rik, Vcam1, Sdad1, Rcbtb1, Aff2, Ifi27l2a, Washc5, Prkcsh, Nsf, Dtx2, Nt5c2,
Nup37, Cntnap4, Sh3d19, Zbtb39, Pirb, Tbcel, Dhx16, Scp2, Tbc1d5, A130010J15Rik, Acsf2, Vezt, Lrrc59, Gvin2, Mier1, Fam171b, Erg, Gmps, Pold3, Tpk1, Rnf44, R3hdm2, Uck2, Luc7l2, Pfkfb1,
Rnf214, Rbm48, Cyp2e1, Ncaph, Pbrm1, Tnrc18, Utrn, Tmem175, Ogdh, Zc3h12d, Rdm1, Zswim8, Lipa, Cnksr2, Vav3, Tlcd4, Syncrip, St8sia4, Ddx17, Anxa2, Ttll4, Triap1, Ntng2, Mat2b, Adgre1,
Cgnl1, Cdc14a, Rnf111, Sipa1l3, Slc4a10, Zfp317, Zfp740, Dnajb14, Srrm2, Plcl2, Scaf8, Tsc22d2, Mllt10, Lrch1, Lratd1, Wnk1, Golm2, Dcaf5, Cfap36, Itgb2, Itpkb, Tmc8, Xpnpep2, Pex26, Casp4,
Actr2, Suco, Hr, Nup205, Cenpb, Nf2, Plcxd2, F13b, Prpf40a, Tuba1a, Abcf3, Cse1l, Rmnd5b, Cpsf3, Ints11, Col18a1, Got2, Gm20441, Bltp1, Itgb7, Eif4a2, Snx9, Zdhhc21, Pfkfb4, Zfp263,
Il17ra, Sephs1, Ecsit, Grin2b, Hspa4, Nudt5, Lamb1, Atg7, Hivep2, Fga, Znhit1, Asl, Acap1, Sike1, H2-Q6, Ttpa, C3ar1, Fmod, Map4k3, Hsd17b13, Med13l, Maf, Hs1bp3, Thada, Huwe1,
Babam2, Phaf1, Phlpp2, Tmem131, Nemp1, Dmtf1, Rasl10b, Pdzd8, Plag1, Jakmip1, Tasl2, Micos13, Cct4, Iqsec2, Txnrd3, Tor1aip2, Cmtm6, Uba3, Plpp5, Casp1, Mtmr7, Ranbp2, Lzts3, Ptbp1, Slc2a3,
Atp11b, Ipmk, Gpbp1l1, Tgfb1, Cryzl1, Eno2, Dlat, Casp3, Ank, Pfn1, Rsu1, Slc39a10, Slc25a24, Slc25a3, Rimoc1, Slc10a7, Cd84, Ephb2, Rab2a, Akr1c18, Slc25a25, L1cam, Nek9, Micos10, Per3,
Plekhm3, Exoc2, Ago3, Rnf7, Bcl7b, Septin2, Tmem170b, Cnbp, Ikzf4, Ergic1, Nap1l4, Elac1, Trp53inp1, Vegfc, Setd5, Gnao1, Stra6, Cd34, Bard1, Acvr2b, Ranbp10, Klhdc2, Eefsec, Ambra1, Hyal1,
Stx3, Grina, Xpc, Alyref, Ptgr3, Adar, Tmem86a, Atp6v1e1, Smad1, Bcl2l11, Dusp6, Dcxr, Zfx, Aspm, Tm2d3, Pygo2, Cep170b, Tcp11l1, Stard13, Runx3, Jade1, Mapk1, Ascc2, Ndufaf4, Elovl3,
Il21, Trim12c, Cdk19, Ddx47, Shisa5, Tmed3, Avl9, Slc35e1, Snrpd1, Nacad, Acy3, Sf3b1, Extl3, Mysm1, Nampt, Tep1, Hells, Ganc, Smg8, Kctd18, Mfsd11, Surf4, Kmt5b, Nifk, Cyp3a11,
Ugdh, Rfx1, Upp2, Pex11b, Amn, Knstrn, Nav3, Slc2a5, Ubr7, Igf2r, Tmem186, Cry1, Haus4, Atp6v1b2, Slc75a1, Sptlc2, Gabarapl1, Lyst, Grb7, Cnih1, Mov10, Acer3, Fam76a, C9, Adgrl1,
Ets1, Uox, Pogk, Emp2, Tnrc6c, Scap, Cited2, Zfp12, Psmb9, Usp46, Ferry3, Zfp518a, Ccng1, Traf7, Lsm14a, Ccnt2, Micall2, Ddx21, Pex6, Egr1, Slc18b1, Antxr2, Abca2, Sema6a, Eif2b5,
Akap7, Gpr35, Smpd1, Cep68, Rhobtb3, Il12rb2, Fat2, Galnt17, Cln3, Map3k5, Ndufa5, Ufsp2, Cd180, Phf14, Atp8a1, Atf7, Stox2, Tnfrsf1a, Mon1b, Rhof, Coro1c, F5, Wwp1, Oxa1l, Dhx40,
Zfp451, Laptm4b, Plrg1, Arid1a, Pierce2, Srsf10, Crmp1, Gdpd5, Tmem167b, Glg1, Irf3, Coq5, Ugt2b36, Eya3, Pdlim1, Rnf103, Prdm10, Zap70, Macroh2a1, Stmn3, Pdgfb, Ddhd2, Rabggtb, Jam2, Cnp,
Mrpl58, Vps16, Smg1, Ptpn1, Gbf1, Snrnp200, Supt7l, Gm49368, Vps37b, Nup210, Grpel1, Slc35b2, Clic4, Tspan13, Usp32, C1galt1c1, Fcsk, Rrp1b, Fbn1, Rad23b, Taldo1, Pms1, Epn2, Slc72a1, Seh1l,
Ehd4, Gpat4, Ctnnbl1, Thoc2, Nktr, Marchf9, Aldh1b1, Ptov1, Sdf4, Gstt1, Cfhr2, Ugt2b35, St3gal5, Mon1a, Tmem131l, Mydgf, Tmem59, Cx3cr1, Rbfox3, Zfp84, Parp9, Preb, Tmem11, Slmap, Dhtkd1,
Aqp4, Slc17a3, Map4k2, Ube2b, Nfatc2, Ppm1h, Atp7a, H13, Thbs1, Pag1, Igdcc3, Anpep, Arpc2, Pank1, Il6ra, Stk24, Nup214, Agrn, Soat2, Snrk, Mat1a, Dcaf1, Smim13, Abcc10, Ncstn,
Asnsd1, Lonrf1, Pdia4, Copg1, Fadd, Ndrg3, Casp7, Apoa2, Atxn7l3, Tmem185b, Ccnj, Dennd5b, Xkr8, Arrdc4, Tada2a, Rsl1d1, Ccdc93, Gm4952, Plcb4, Pofut4, Chd4, Sav1, C5ar1, Prrt1, Rnf169,
Ahdc1, Ro60, Vps4b, Lrrc42, Gpatch3, Csnk1a1, Cd274, Cdc37, Nfic, Cog5, Pfdn1, Ulk3, Dhx30, Slc22a1, Slc25a40, Pmaip1, Hgs, Rabggta, Maob, Slc39a7, Ap1g1, Atxn7l1, Bcat1, Supt6, Tmbim6,
Ubn1, Elovl1, Eif4g1, Ino80d, Lrr1, Sgk1, Zhx3, Il2rg, Snx19, Aldh8a1, Cdk5r2, Cul4b, Ube2d3, Gm20547, Pcdh7, Srgap2, Cpm, Mrpl20, Lsm12, Alkbh6, Ahsa1, Gls, Nrde2, Eif4e2, Phlpp1,
Zcchc7, Prex1, Vps51, Sorbs2, Cep350, Usp19, Bbs10, Fmnl1, Gorasp2, Chmp2b, Nek6, Hyal6, Sin3a, Tprn, Zyg11b, Inpp4b, Snx15, Fen1, Men1, Cers6, Sema7a, Tmem256, Nfam1, Sdhd, Zbtb45,
Ctsh, Pgap6, Ciao2a, Luzp1, Son, Dach1, Slc25a23, Sar1a, Tonsl, Rcc2, Samtor, Ercc6l, Taf10, Pgm2l1, Lcor, Rnf128, Mgat2, Pygo1, Ccm2, Tmem65, Sec31a, Hspa4l, Sdcbp, Uqcr10, Nbeal1,
Sigirr, Apof, Tsr3, Ptbp3, Ripk2, Otud5, Socs2, Idh2, Khdc4, Prpf18, Golga4, Arhgap17, Dusp22, Tma7, Tap2, Cacna1d, Asb8, Tars3, Mpp7, Klf4, Ogfr, Homer1, Slc30a6, Sufu, Gss,
Tbc1d1, Med13, Gnl3, Tmem147, Reck, Arhgef6, Lif, Ms4a4b, Lpar6, Rbpj, Tfip11, Megf9, Ankrd27, Psip1, Cnn2, Zcrb1, Chmp1b, Midn, Far1, Mlf2, H1f2, 1600012H06Rik, Bcar1, Slco2b1, Nrbp1,
Itsn2, Pi4k2a, Mtmr1, Shpk, Casp8, C9orf72, Pear1, Cep55, Spata2, Zfp473, Snx18, Vps37c, Arhgef7, Ube2l3, Trpm7, Dhx36, Prr14l, Apoa5, Coro1a, Pign, Map3k11, Ap4e1, Coa7, Itprid2, Dhx9,
Gapvd1, Zeb2, Lonp1, Ints12, Acsm1, Nudt3, Arhgef2, Gatc, Cish, Slc12a2, Maged1, Ube2l6, Adhfe1, Atg2b, Cxcl12, Bcl2, Cnot11, Wwp2, Uggt1, Tmed8, Arnt, Wdr33, Gak, H1f0, Mtr,
Ndel1, Exosc10, Map2k4, Mbp, Crlf3, Hamp, Selenop, Nlk, Phactr4, Atl3, Ddx39b, Eif3c, Ski, Cdv3, Rbm47, Pkm, Shtn1, Arhgap26, Gigyf2, Polr2a, Chrnb2, Aqp9, Etnk2, Dlc1, Iqcb1,
Nsun4, Rubcn, Phip, Rnf125, Tprkb, Upf2, Rapgef5, Map2k1, Fhip1b, Ywhah, Zfpl1, Dst, Rpusd2, Ppig, Rbm33, Gm2a, Plekha1, Laptm4a, Ifi203, Ubald1, Cyp3a13, Rnf213, Mmp15, Trim25, Zfp568,
Zbtb42, Akap12, Gramd2b, Tardbp, Zcchc4, Piga, Gpaa1, Dcbld1, Tnpo2, Hmg20b, Tagap, Relch, Mylip, Rps15a, Trpc4ap, Dcaf17, Clmn, Rbm45, Pcyox1, Cpeb4, Yars1, Adgre4, Nin, Eif4enif1, Pkd1,
Ostf1, Smu1, Fbxo3, Ctsd, Polr3a, Smarcb1, Tanc2, Med23, Chst15, M6pr, Pcdh10, Aip, Setd1a, Adgra2, Prdm1, Cdk2, Fance, Evi5, Hsd17b4, Bora, Cyp2c29, 2510039O18Rik, Mtcl1, Orm1, Ncan,
Mocos, Ksr1, Sdc3, Inip, Nrf1, Pnkd, Slc5a3, Zfyve9, Wdr11, Zcchc8, Msh6, Nckap1, Pmm2, Dock9, Gckr, Dcaf6, Nup85, Marcks, Amot, Tdrd7, Hnrnpul1, Pfkp, Trip13, Ergic3, Bccip,
Tmem143, Pigs, Rbm4, Cdkn1b, Nr1d2, Zfp770, Zc3hav1l, 4921524J17Rik, Xrcc2, Spryd4, Hnrnpul2, Rif1, Baiap2, Zc3h13, Vars1, Eif1a, Ehmt1, Bscl2, Rad18, Cecr2, Lgals8, Tek, Ggta1, Wdr37, Adipor2,
Eef2k, Atad2, Retreg1, Afm, Araf, Tirap, Galnt7, Dzank1, Bub1b, Tle5, Golph3l, Ttc33, Tmem260, Vapa, Ints9, Fam43a, Neb, Krit1, Prlr, Gprc5c, Plekho1, Snx5, S100a1, Atp1a1, Akr7a5,
Rmnd5a, Anp32b, Cd93, Gabrb3, Ppp3ca, Scyl1, Akna, Piezo1, Mob1a, Cul4a, Pgpep1, Ubr1, G3bp1, Bhlhe41, Ctnnb1, Arfgef2, Epb41l3, Baz2b, Gnaq, Fuca2, Spin4, Tmem33, Fam76b, Nrip1, Phf10,
Sars1, Pclo, Dnajb4, Ralgps1, Ext2, Map1lc3b, Cadm1, Dgkd, Cip2a, Dsel, Dlgap1, Bptf, Pim3, Cep135, Ctsb, Slc25a4, Dgkq, Git2, Myo18a, Gtf3a, Fnbp1, Syvn1, Kcnn4, Canx, Hoga1,
Slc20a2, Gucy1a1, Mier3, Prkab1, Azi2, Senp2, Tmem9, Yme1l1, Samhd1, Elf2, Iqgap3, mt-Nd5, Glrb, Nt5e, Copb1, Tmtc3, St3gal6, Alb, Cyp2c37, 1600014C10Rik, Tbc1d15, Kansl1l, D16Ertd472e, Trappc4, Rbm26,
Klhl15, Sel1l, Bahd1, Fbxl16, Hmga2, Wdr48, Pdss1, Ttf2, Eif1ad, Slc25a36, P2rx4, Kif1c, Pomk, Osbp2, Clpx, Mcoln1, Fam20a, Dcun1d2, Slc25a42, Aldh6a1, Mastl, Pcx, Brwd1, Tmem64, Cnot6,
Gsap, Incenp, Frs2, Phf12, Arfgap1, Pgap2, Hdac6, Mier2, Man2a1, Foxn2, Ifi204, Hps5, Gsk3b, Ect2, Cic, Ppfibp2, Septin7, Yipf5, Smad3, Vmp1, Csad, Lrrc75a, Zfp719, Ankrd12, Nab2,
Ahsg, Zfp51, Arhgap9, Pck1, Lrrfip1, Acin1, Pdia3, Ybx1, Ppat, Xpnpep1, Cdc42se2, Fkbp1a, Gtf2f2, Adgrl4, Panx1, Trappc14, Mcrip2, Rbbp5, Grin2a, Kank1, Ube2c, Nup93, Dennd2d, Mbtd1, Lrrc32,
Entrep3, Onecut1, Thg1l, Gm35315, Kat2a, Slc66a1, Ubox5, Cyp4v3, Cpne3, Zfp839, Fbxw8, Apex2, Sik1, Aar2, Ints6, Rhoa, Tgfbi, Tspan4, Grm1, Ttc27, Tnrc6b, Ube3a, Ifng, Dedd, Trio,
Gdf11, Ttc4, Hcfc1, Mgat5, Ccar1, Tmco1, Ube2t, Vwa8, Mlxipl, Tmem101, Gabpb2, Sh2b1, Cmc2, Prrc2b, Nop9, Psme4, Tmod3, Pepd, Mrps26, Ppp1ca, Stk40, Pot1b, Aldoa, Tasp1, Bod1l,
Nmnat1, Atg9a, H1f5, Csf2rb, Ermp1, Dolk, Iyd, Nlgn2, Pura, Ttc3, Polr1b, Phtf2, Rapgef4, Ttc13, Otx1, Nbea, Atp13a2, Epb41l2, Scyl2, Nphp3, Rnf114, Flot1, Psmd2, Stk17b, Bmyc,
Stard10, Rnasek, Sirt7, Ubn2, Spred2, Acp5, Rsrp1, Pigr, Chac2, Cemip2, Cyp2s1, Usp9x, Myadm, Ndor1, Phf21a, Man1a2, Serp1, Cytip, Psd4, Fbxl2, Slc16a3, Kif3a, Zfp217, Arpc3, Flrt3,
Parva, Tcf12, Prmt6, Bach1, Ndufb9, Inhbe, Ces1d, Nfkbia, Fzd5, Pgm3, Ndrg1, Eif2s2, Prkdc, G6pc1, Pls3, Rhbdd2, Leng8, Usp36, Gatad2b, Serinc1, Mcmbp, Ctns, Gmppa, Man1b1, Mettl14,
Rnf2, Acsl1, Fhip2a, Lrig1, Poli, Ghitm, Tmem237, Rps6ka4, Pfkl, Ddx39a, Sell, Cdip1, Herpud2, Thrsp, Eprs1, Rc3h2, Elavl1, Eri1, Sash1, Ampd3, Mia2, Xrn1, Mrpl39, Edc3, Tes,
Arf3, Unc5cl, Rabepk, Hmgcs2, Pcdhgc3, Mgat1, Srp68, Dhx8, Helz, Cyc1, Fmr1, Acox2, Ctdspl2, Pnrc2, Fancf, Abcb9, Nek7, Stradb, Nup133, Slc9a1, Sri, Fstl1, Gpam, Spry4, Caprin2,
Ptchd1, Eya1, Gpsm2, Zfp655, Nup62, Adam17, Plin3, Ttyh2, Psmd7, Dctn1, Sbno1, Prkcd, Gdf15, Chac1, Ncoa6, Pef1, Dag1, Nab1, Pacs1, Sort1, Fuom, Abcc8, Slc37a2, Ldlrap1, Gadd45gip1,
Mideas, Stk10, Gpr183, Btbd7, Alg3, Washc3, Ptpru, Leprotl1, Smim8, Cd226, Rftn1, Golga2, Frmd4a, Helb, Slitrk4, Gripap1, Cflar, Aldh16a1, Actl6a, Plcxd1, Rev1, Abcc2, Scarb1, Zmpste24, Sap130,
Git1, Ddx6, Dele1, Sympk, Lgals3bp, Tmco6, Slc25a11, Tpr, Lpin2, Kmo, Aass, Sh2d3c, Mtg1, Klkb1, Slfn1, Nrp2, Necap2, Hgf, Cadps, Lgals1, Vangl1, Dpys, Ube2g2, Shroom1, Cfl1,
Tollip, Slk, Hmga1b, Gab2, Letm1, Nup160, Chid1, Sowaha, Zfp426, Med15, Osbpl9, Myh9, Ammecr1, Tcirg1, Eipr1, Igf1, Ms4a4c, Gtf2a2, Ppp2r1b, Eln, Casc3, Puf60, Srcap, Tfap4, Arpc5l,
Cotl1, Mief1, Zc3h10, Cpa4, Upb1, Znfx1, Scarb2, Firrm, Pigf, Plekha6, Mcfd2, Galk1, Tut1, Atp1b1, Gan, Oga, Blcap, Epha7, Irs1, Hrh3, Aldh4a1, Lrmda, Dusp1, B230307C23Rik, Dock8,
Ghr, Yy1, Zfp1, Septin11, Arhgef12, Opa1, Camk2d, Pradc1, Elk3, Dnttip2, Creb1, Robo2, Etaa1, Tbc1d10b, Mrtfb, Ddr1, Mbnl2, Vps26c, Dis3l, Ell2, Reep5, Prkaa2, Mapk7, Efhd2, Zbtb34,
Nucb1, Rnh1, Adra1b, Slc4a2, Pgap3, Arhgap22, Cep120, Emg1, Hsd17b2, Fbxo32, Auh, Ecm1, Slitrk5, Rab14, Polrmt, Dync1i2, Gcnt1, Gnai3, Trim71, Slc35a4, Pla2g4a, Brca2, Pan3, Gatad1, Arhgdib,
Wdr45b, Zeb1, Fosl2, Kalrn, Klhl9, Reep3, Dock2, Snai2, Mdfic, Mup4, Pik3cb, Wdr44, Ppp2ca, H2ax, Lta, Timm10b, Hmgcr, Grk6, Zc3h7b, Hspb6, Tex15, Prkd2, Vps54, Usp21, Ubr4,
Igf2bp3, Tsc1, Spacdr, Kantr, Pla2g12b, Crybg3, S1pr1, Arhgap15, Tmem86b, Mnt, Txndc16, Echs1, Ddn, Cd5, Rab1b, Tram1, Pah, Gnpat, Bag6, Gna12, Ppme1, Sbk1, Strn4, Spsb3, Pld2,
Celsr1, Rspry1, Cenpa, Sf3b3, Selenbp2, Atf7ip, Onecut2, Ets2, Scaf4, Bcorl1, Ufl1, Agfg2, Zmat1, Cul2, Fbxw7, Sdha, Marchf7, Pcnx1, Csrnp1, C4bp, Fmnl2, Sgpl1, Sharpin, Tmem53, Ep300,
Arid4b, Slc25a17, Med16, Ptpn6, Atp5f1a, Atp1b2, Pias3, Slc15a3, Cklf, Ctsl, Tbx20, Mob1b, Eps15, Tspan5, Arap1, Specc1, Uqcc1, Tnpo1, Fastk, Rcan1, Hus1, Dhx34, Rock2, Trim59, Syt1,
Thoc3, Brix1, Dnaja2, Cfi, Iars2, Lrrn1, Tle1, Appbp2, Eea1, Nucks1, Ddit4, Zfp691, 2900026A02Rik, Nsmce1, Tox, Eps8, Glrx, Blm, Zfp266, Junb, Sting1, Birc6, Oser1, Vps13b, Mrpl17,
Masp1, Mcph1, Steap4, Arid4a, Stat3, Atg14, Pum2, Fbxl19, Shoc2, Panx2, Rin3, Lrba, Snap29, Rasal3, Kdm4a, Zfp638, Ttc7, Msmo1, Zmiz1, Nagpa, Myc, Espl1, Hmox2, Lpin1, Agps,
Elmo1, Chmp3, Coq8a, Coro1b, Gnb1, Rmdn1, Elp2, Snx14, Ppargc1a, Parp2, Usp53, Tbc1d30, Tlr5, F8, Ubxn4, Il18r1, Ap1m1, Pdp1, Mfsd6, Birc2, Fitm1, Syngap1, Lyrm1, Ackr4, Ckap4,
Map4k1, Eomes, Cntnap1, Mpdu1, Gm4353, Cdc20, Gpat2, Gigyf1, Ttyh3, Ube2e1, Vstm5, Mtap, Ppp1r13b, Slc3a2, Ddx56, Srgap3, Mcm10, Aldh1a1, Tnfrsf1b, A630001G21Rik, Itih3, Ptch1, Nck1, Inka1, H2-K1,
Pik3r1, Rnf149, Slc45a3, Bzw2, Ppfia1, Selenot, Oaf, Cnnm4, Arfgef3, Mdc1, Gprc5b, Hba-a1, Tmem201, Fads1, Ankrd50, C2cd2, Zfp703, Odr4, Cinp, Rlig1, Zfp654, Bfar, Dse, Fcho2, Atp9b,
Cyfip1, Ar, P2ry10, Ube3c, Srp14, Pygl, Zfp738, Kctd12, Clint1, Khk, Aldoart2, Tex261, Rap1b, Jun, Hsd11b1, Atp1a3, Ctdnep1, Tmem150a, Rnf145, Adgrg1, Or5v1b, Dact3, Cry2, Trappc8, Golgb1,
Ep400, Spn, Trappc11, Nxpe2, Clec1b, Wee1, Slc36a1, Nipsnap2, Habp2, Serping1, Eif2s3y, Eci2, Gnb2, Zbtb44, Nav2, Apoc2l, Rfc2, Wdr77, Kmt2c, Copg2, Brd1, Impa2, Ube2o, Nfkbib, Iws1,
Setd7, Tor1aip1, Cdk13, Dpp8, Map1b, Pde3b, Glrx3, Ap4b1, Plcg1, Eif2ak4, Adrb1, Cap2, Rpap2, Fgfrl1, Gpx1, Scml4, Tspyl3, Nr3c1, Aff3, Fam3c, Hnrnpa0, Zbtb16, Prpf19, Ncapg2, Tnf,
Kat6b, Nipbl, Macir, Ap2b1, Tnfsf11, Sec16a, Hnrnpr, Nkap, Lmbrd1, Tent5a, Ubc, Hmgcl, Ino80, Gosr2, Igsf6, Abcd4, Peli1, Zbtb7b, Sec13, Dtx3l, Nexmif, Svil, Dpp3, Nat2, Cox10,
Pnn, Fbxo21, Zfp629, Rpn2, Alkbh5, Zfp455, Itm2b, Sqor, Agap1, Atxn10, Cmtm4, Rsbn1l, Zfp143, Kctd3, Fzd8, Mia3, Mib1, L2hgdh, Ccdc97, Rwdd2b, Sqle, Farsb, Akt3, Prps1, Rab12,
Zdhhc20, Pxk, Mbd5, Setd1b, Vcpkmt, Hadha, Exph5, Suv39h1, Cd79a, Adipor1, Cd163, Tent5c, Tbx3, Sh3gl1, Fpgs, Cd151, Amotl1, Crb3, Epha4, Ap1s2, Fktn, Serpina6, Zfp827, Usp11, Gfra1,
Crim1, Slc17a4, Bag4, Zdhhc14, Rufy2, Ppp2r3c, Trnt1, Resf1, Pigw, Gls2, Gid8, Rnft1, Slc3a1, Cdca2, Sema6d, Ppp2r2c, Rpl13a, Dusp10, Slc25a15, Bub1, Nrp1, Llgl1, Lin54, Cpt1a, Neo1,
Uba6, Spata6, Vps26a, Sephs2, Erap1, Snx25, Stat2, Tubgcp3, Usp47, Pcyt2, Kif14, Ranbp9, Psmd12, Thumpd3, B4galnt1, Brinp2, Map3k8, Cyp4a10, Sez6l, Lamp2, Zdhhc13, Tet1, Agbl5, Snrnp70, Rps3,
Ncaph2, Hapstr1, Adnp, Celsr3, Serf2, Sec23a, Dusp8, Ddx1, Wrn, Rtn3, Nudt18, Cald1, Arpp19, St13, Psma2, Ddx3x, Cd5l, Tcp11l2, Elp1, Rapgef6, Setx, Rfc1, Slc27a2, Txnl1, Ramp2,
Ugt1a7c, Rbm39, Zfp141, Prr11, Entrep1, Dus1l, Glmn, Mvk, Mapre2, Plcd1, Eps15l1, Arl4c, Gpr155, Txnip, Paxbp1, Rps11, Gbp3, Nr6a1, Rapgef1, Zbtb21, Gtf2h1, Fig4, Slc67a2, Wdr81, C2cd5,
Gnas, Zfand4, Triobp, Aff4, Zfp462, Zfhx4, Gpr158, Uri1, Yipf6, Itsn1, Supt5, Rbbp7, Tipin, Trp53inp2, Mcm3ap, Mad1l1, Tdp2, Tmem184c, Trim23, Notch4, Plin2, Setd3, Zfp609, Cryz, Arih2,
Tada1, Myo10, Dyrk2, Foxj3, Adcy1, Cpsf1, Set, Abce1, Top3a, Pfkfb2, Actr8, Crkl, Supt20, Top3b, Slc29a1, Rft1, Rnmt, Nudt4, Tns2, Cdk11b, AI837181, Rpp21, Itga7, Senp3, Uba1,
Arc, Gas1, Pde7a, Gns, Arl6ip1, Cog4, Ywhab, Vma22, Ptk2, Pum1, Ywhag, Mical2, Zfp335, Vwce, Fam91a1, Taf5l, Stx12, Hectd4, Slc25a46, Eif4g2, Ifnar1, Snx16, Limd2, Yipf3, Tbkbp1,
Scn2a, Fbxw2, Zfp169, Pdzrn4, Ltn1, Sh3pxd2b, Brd8, Map3k7, Tlr13, Erlin2, Mkx, Cdh2, Eeig1, Mon2, Arhgef11, Ddx19a, Smarcd1, P2ry13, Elovl5, Anapc4, Fermt3, Zfp407, Igfbp4, Parp14, Brwd3,
Maml3, Tapbp, Hsf2, Nipa2, Parp11, Ccser2, Ralb, L3mbtl3, Slx1b, Cfhr4, Septin9, Esco2, Htt, Kcnn2, Clcn3, B4galt5, Kit, Slu7, Swap70, Fuz, Slc6a11, Cep97, Slc29a3, Snx4, Il21r,
Chd7, Gata3, Cope, Sh2d2a, Zfp384, Pcmtd1, Cyp1a2, Csf1r, Med28, Npepps, Zfp526, Ppip5k2, Mdm4, Dyrk1b, Tmem209, Cyb561d1, Ddc, Mapk14, Bicral, Tfcp2, Ptger2, Taf1, Crp, Slc12a4, Impdh1,
Arpc1a, Pip5k1a, Cdc50a, Golm1, Yeats2, Tfrc, Hipk3, Atp6v0e, Mbd1, Agk, Abcb7, Grb2, Zcchc10, Ugcg, Pex13, Map1a, Synrg, Apmap, Ube2m, Gusb, Cand1, Ppp1r9a, Tmt1b, Prag1, Cask,
Mob3c, Slc38a4, Ei24, Cd2ap, Trak2, Ecpas, Fgd2, Top2b, Zmym3, Wdr3, Necap1, Gabbr1, Hmgxb4, Alg11, Trib2, Gpr34, Tln1, Snap23, Scfd1, Map4k5, Ecd, Fas, Mapk6, Rps2, Slc22a7,
Per1, Thtpa, Klhl28, Mta1, Anapc7, Nxf1, Adss2, Il18rap, Usp54, Wdr89, Cct3, Ctdsp2, Gsta4, Usp42, Zbtb14, Tdo2, Gsn, Jund, Dad1, Vapb, Itpr3, Klf6, Zfp955b, Hk2, Prss36,
H2-Ab1, Slc7a5, Nbr1, Abhd16a, Tcf3, Topors, F11, Cyrib, 1810055G02Rik, Mest, Fam53b, Zfp260, Pole2, Ripk1, Hmgcs1, Mterf3, Tbc1d23, Psmc3, Acnat1, Siglec1, Il1a, Mapk3, Glt8d1, Tab2, Brd3,
Zfhx3, Twf1, E2f7, Cpn1, Rbm5, Btbd3, Luc7l3, Arhgap21, Zfp617, Malrd1, Map2k2

Targets supported by HITS-CLIP, qCLASH (115):
- Actr1a (ARP1 actin-related protein 1A, centractin alpha)
- Acvr1b (activin A receptor, type 1B)
- Anp32e (acidic nuclear phosphoprotein 32 family member E)
- Arrdc3 (arrestin domain containing 3)
- Atf6b (activating transcription factor 6 beta)
- Atm (ataxia telangiectasia mutated)
- Atosa (atos homolog A)
- Atp2a2 (ATPase, Ca++ transporting, cardiac muscle, slow twitch 2)
- Atr (ataxia telangiectasia and Rad3 related)
- Baz2a (bromodomain adjacent to zinc finger domain, 2A)
- Btg2 (BTG anti-proliferation factor 2)
- Bzw1 (basic leucine zipper and W2 domains 1)
- Cacul1 (CDK2 associated, cullin domain 1)
- Cd69 (CD69 antigen)
- Cdc25a (cell division cycle 25A)
- Chd1 (chromodomain helicase DNA binding protein 1)
- Chic1 (cysteine-rich hydrophobic domain 1)
- Dcaf12 (DDB1 and CUL4 associated factor 12)
- Dnpep (aspartyl aminopeptidase)
- Dot1l (DOT1 like histone lysine methyltransferase)
- Dusp2 (dual specificity phosphatase 2)
- Dusp5 (dual specificity phosphatase 5)
- Edc4 (enhancer of mRNA decapping 4)
- Eef2 (eukaryotic translation elongation factor 2)
- Epc2 (enhancer of polycomb homolog 2)
- Ero1a (endoplasmic reticulum oxidoreductase 1 alpha)
- Exo1 (exonuclease 1)
- Fam120a (family with sequence similarity 120, member A)
- Fam8a1 (family with sequence similarity 8, member A1)
- Fem1c (fem 1 homolog c)
- Fhip2b (FHF complex subunit HOOK interacting protein 2B)
- Fnip1 (folliculin interacting protein 1)
- Foxo1 (forkhead box O1)
- Gars1 (glycyl-tRNA synthetase 1)
- Gpatch2 (G patch domain containing 2)
- Hbp1 (high mobility group box transcription factor 1)
- Heatr5b (HEAT repeat containing 5B)
- Herpud1 (homocysteine-inducible, endoplasmic reticulum stress-inducible, ubiquitin-like domain member 1)
- Hif1an (hypoxia-inducible factor 1, alpha subunit inhibitor)
- Igf1r (insulin-like growth factor I receptor)
- Ints8 (integrator complex subunit 8)
- Irf2bp2 (interferon regulatory factor 2 binding protein 2)
- Jmjd1c (jumonji domain containing 1C)
- Kars1 (lysyl-tRNA synthetase 1)
- Kdelr2 (KDEL (Lys-Asp-Glu-Leu) endoplasmic reticulum protein retention receptor 2)
- Kdm6a (lysine (K)-specific demethylase 6A)
- Khsrp (KH-type splicing regulatory protein)
- Kif5b (kinesin family member 5B)
- Kmt2b (lysine (K)-specific methyltransferase 2B)
- Kmt2d (lysine (K)-specific methyltransferase 2D)
- Laptm5 (lysosomal-associated protein transmembrane 5)
- Lmbr1l (limb region 1 like)
- Lpcat1 (lysophosphatidylcholine acyltransferase 1)
- Lrwd1 (leucine-rich repeats and WD repeat domain containing 1)
- Macf1 (microtubule-actin crosslinking factor 1)
- Med25 (mediator complex subunit 25)
- Mrpl28 (mitochondrial ribosomal protein L28)
- Msi2 (musashi RNA-binding protein 2)
- mt-Nd2 (NADH dehydrogenase 2, mitochondrial)
- Mtf2 (metal response element binding transcription factor 2)
- Mtpn (myotrophin)
- Myg1 (melanocyte proliferating gene 1)
- Nelfa (negative elongation factor complex member A, Whsc2)
- Nfatc3 (nuclear factor of activated T cells, cytoplasmic, calcineurin dependent 3)
- Nherf1 (NHERF family PDZ scaffold protein 1)
- Nova1 (NOVA alternative splicing regulator 1)
- Orai3 (ORAI calcium release-activated calcium modulator 3)
- Pabpc1 (poly(A) binding protein, cytoplasmic 1)
- Paip1 (polyadenylate binding protein-interacting protein 1)
- Patl1 (protein associated with topoisomerase II homolog 1 (yeast))
- Pds5a (PDS5 cohesin associated factor A)
- Picalm (phosphatidylinositol binding clathrin assembly protein)
- Pim1 (Pim1, proto-oncogene, serine/threonine kinase)
- Pkn2 (protein kinase N2)
- Pole (polymerase (DNA directed), epsilon)
- Pou2f1 (POU domain, class 2, transcription factor 1)
- Ppp1r12a (protein phosphatase 1, regulatory subunit 12A)
- Ppp1r15b (protein phosphatase 1, regulatory subunit 15B)
- Prc1 (protein regulator of cytokinesis 1)
- Prdx3 (peroxiredoxin 3)
- Qars1 (glutaminyl-tRNA synthetase 1)
- Rab35 (RAB35, member RAS oncogene family)
- Rab3gap1 (RAB3 GTPase activating protein subunit 1)
- Rack1 (receptor for activated C kinase 1)
- Rars2 (arginyl-tRNA synthetase 2, mitochondrial)
- Rasa1 (RAS p21 protein activator 1)
- Rfx7 (regulatory factor X, 7)
- Rpl4 (ribosomal protein L4)
- Rrm1 (ribonucleotide reductase M1)
- Rufy3 (RUN and FYVE domain containing 3)
- Sec24c (SEC24 homolog C, COPII coat complex component)
- Setdb1 (SET domain, bifurcated 1)
- Sf3a3 (splicing factor 3a, subunit 3)
- Sik3 (SIK family kinase 3)
- Smarcc1 (SWI/SNF related BAF chromatin remodeling complex subunit C1)
- Sp1 (trans-acting transcription factor 1)
- Spast (spastin)
- Spen (spen family transcription repressor)
- Ssrp1 (structure specific recognition protein 1)
- Stam2 (signal transducing adaptor molecule (SH3 domain and ITAM motif) 2)
- Stt3b (STT3, subunit of the oligosaccharyltransferase complex, homolog B (S. cerevisiae))
- Tm9sf2 (transmembrane 9 superfamily member 2)
- Tmem120a (transmembrane protein 120A)
- Tmem165 (transmembrane protein 165)
- Tnks2 (tankyrase, TRF1-interacting ankyrin-related ADP-ribose polymerase 2)
- Tubgcp4 (tubulin, gamma complex component 4)
- Ube2r2 (ubiquitin-conjugating enzyme E2R 2)
- Ubr2 (ubiquitin protein ligase E3 component n-recognin 2)
- Uqcrc1 (ubiquinol-cytochrome c reductase core protein 1)
- Virma (vir like m6A methyltransferase associated)
- Vps13c (vacuolar protein sorting 13C)
- Ylpm1 (YLP motif containing 1)
- Zfp36 (zinc finger protein 36)
- Zfp91 (zinc finger protein 91)
- Zfyve26 (zinc finger, FYVE domain containing 26)

Targets supported by qCLASH (32):
Zfp930 Kpna2rt Il9r Ctso Ppp1r8 Yrdc Pank4 Upf1 Paf1 Ly6g6g Mast2 Wdr62 Utp6 Snx27 H1f4 Hcn3 Gm20605 Stk4 Zswim4 Gng5 Alg9 Ftl1 Ywhaq Ttc8 Rnf225
Mtor Cds2 Zfp97 Ppil1 Qtgal Kcmf1 Rabl3
